Organism: Mus musculus
Source: singleCellBase
Tissue: Osteoclast

Markers, PMID 33288951 (4):
- C1qa (complement component 1, q subcomponent, alpha polypeptide)
- C1qc (complement component 1, q subcomponent, C chain)
- Cd5l (CD5 antigen-like)
- Vcam1 (vascular cell adhesion molecule 1)

Cell type: Macrophages, Osteoclast
Subtypes: Vcam1 macrophages
Papers: Stepwise cell fate decision pathways during osteoclastogenesis at single-cell resolution
